Q2PNM9
Drosophila melanogaster, GTRD 18.06

Method: at least one ChIP-seq meta-cluster of the factor in the promoter, -1000 to +100 bp from the transcription start site

Bound genes (841):
lncRNA:CR44189, CG8584, CG30334, galla-1, CG31933, CG30339, CG2955, Kebab, lncRNA:CR44607, Obp50b, CG31988, ADD1, CG17739, CG31820, CG11327, Nprl3, Lrrk, Daao2, Hydr2, CG13229, Mst84Db, asRNA:CR43865, Rnf146, tRNA:Lys-CTT-1-3, CG15414,
CG11322, ap, CG31007, CG6262, Zasp66, lncRNA:CR46115, rux, dila, CG15147, lncRNA:CR43419, snky, lncRNA:CR32652, lncRNA:CR45406, CG17650, CG34115, lncRNA:CR43792, rost, lncRNA:CR46199, CG33704, CG1902, lncRNA:CR44231, Flacc, lncRNA:CR45750, Mtp, CG13999,
ix, lncRNA:CR45821, CR33319, Tim17b1, CG6878, bora, CG43776, alpha-Man-IIb, CG10283, MTF-1, CG1690, CG3919, Prp39, lncRNA:CR45283, lncRNA:CR44413, CG7856, CG34301, asRNA:CR44703, lncRNA:CR44646, dany, lncRNA:CR45245, Naa30B, topi, lncRNA:CR43300, CG30271,
CG7251, ND-13A, Obp50c, CG15800, lncRNA:CR44683, lncRNA:CR46271, CG15549, B52, CG34308, CG6290, lncRNA:CR32661, CG12682, Ir94d, Gr47b, Toll-7, CG10340, CG10845, CG13984, CG4572, COX7AL2, Cat, CG15824, CG31709, Tsp42Ea, lncRNA:CR42836,
CG15649, asRNA:CR46097, CG15578, atlas, bol, CG5906, Tim17b2, lncRNA:CR44917, CG10332, lncRNA:CR43763, CG14402, CG15445, lncRNA:CR46148, lncRNA:CR45344, Tektin-A, CG30412, lncRNA:CR45810, CG2201, CAH14, PI31, Osi5, beat-VI, lncRNA:CR44822, mtSSB, lncRNA:CR32657,
par-1, CG30398, lncRNA:CR43681, Pka-C2, CG10164, miple2, Hsc70-3, Cby, CG3483, akirin, lncRNA:CR46021, CG17377, Fum2, CR45391, Prosbeta4R1, CG44259, CG11630, CG12511, CG31226, fs(1)N, CG17075, CG13616, lncRNA:CR45808, CG16964, cmb,
Best3, CG32548, app, CstF64, lncRNA:CR44681, snoRNA:291, tbrd-1, pum, laf, CG6006, lncRNA:CR44670, CG3492, lncRNA:CR45689, lncRNA:TS11, Mst84Da, CG1138, lncRNA:CR45422, TfAP-2, CG43102, CG17230, lncRNA:CR44269, lncRNA:CR45459, CG2225, eIF4E3, CG31921,
CG12307, CG33922, soti, CG10589, TrpRS-m, CG33642, to, CG9826, CG6304, lncRNA:CR43485, lncRNA:CR44647, CG44355, CG5214, S-Lap1, CG33170, CG9962, Ir56a, Pzl, mge, Smyd4-4, CG30222, CG32945, CG4483, CG13168, asRNA:CR44207,
lncRNA:CR44143, CG31055, eg, lncRNA:CR45823, CG17350, Syx7, Tengl2, Srrm1, asRNA:CR46246, CG12817, CG17440, Lnpk, Mst77F, Sgs5bis, lncRNA:CR45687, Trf4-2, sick, MtnF, CG6652, CG31538, pont, CG11619, mil, ktub, CG3222,
nrv2, lncRNA:CR43282, CG11247, Ubc2, lncRNA:CR45429, CG13558, Gpo3, lncRNA:CR45423, CAH15, lncRNA:CR43803, JMJD4, CG4199, lncRNA:CR43939, rgr, Apt1, CG43922, CG1421, CG43296, yuri, CG34210, CG33125, CG9254, stwl, FBgn0035707, lncRNA:CR45335,
PICK1, eIF4E1, CG5089, lncRNA:CR45233, CG4375, CG7387, Targ, CG16852, achi, CG10000, CG34248, lncRNA:CR44629, salto, CR42838, lncRNA:CR43434, CG9016, Josd, lncRNA:CR43648, lncRNA:CR45097, Polr2H, CG13405, CG17580, CG31802, CG2528, CG33310,
Mst87F, lncRNA:CR45211, GstE10, CG13318, lncRNA:CR45991, Nlg3, CG4021, CG43777, asRNA:CR31429, CG5355, lncRNA:CR43484, CG12617, nebu, NT1, CG12674, lncRNA:CR44352, Mst57Db, betaTub65B, CG13151, pan, CG31459, lncRNA:CR44795, Rpt4R, lncRNA:CR45547, lncRNA:CR43617,
lncRNA:CR45436, polyph, CG34300, CG11269, asRNA:CR44144, heix, Menl-2, Con, rdhB, asRNA:CR46018, CG7848, ZnT35C, CG6479, Odc1, CG5440, kat-60L1, CG34269, Cdlc2, Pgam5-2, lncRNA:CR43881, asRNA:CR46069, lncRNA:CR44332, CG45691, CG31224, CG43068,
CG42798, CG44013, w-cup, lncRNA:CR44480, Hsc70-2, CG15650, yip3, CG42853, CG15711, CG13244, CG4661, lncRNA:CR44056, CR41423, COX6AL, Nna1, lncRNA:CR43612, CG15023, CG43851, lab, CG30159, Larp4B, CG32462, dco, Ptp36E, hpRNA:CR46340,
bcd, rdx, CG5194, mir-133, CG18449, Mp, Hrb87F, CG31949, snoRNA:83E4-5, CG5402, CG14294, PKD, CG44158, Muc26B, Usp10, tous, Adk1, CG32299, CG8851, grnd, CG15498, CG3124, mir-276b, CG11700, CG33263,
S-Lap7, snoRNA:abba-a, tRNA:Ala-AGC-2-8, CG16727, S-Lap2, Vha16-3, Obp50a, CG13884, CG31294, lncRNA:CR33963, Naxd, CG9133, CG42823, CG43680, CG34283, pre-mod(mdg4)-N, CG31688, comr, betaTub85D, CG18371, EAChm, lncRNA:CR44736, lncRNA:CR44175, CRAT, asp,
tRNA:Lys-CTT-1-4, CG7137, CG15071, Ubi-p63E, SmydA-5, ATPsynGL, Nthl1, not, fan, mTTF, CG32988, lncRNA:CR45583, CG18336, S-Lap8, lncRNA:CR45425, CG12229, beat-IV, mei-W68, lncRNA:CR45589, CG34277, S-Lap5, CG4686, Sirt6, ord, CG15200,
CG13538, tRNA:Asn-GTT-1-7, cola, CG32079, lncRNA:CR43631, DAAM, S-Lap4, CG42855, lncRNA:CR44810, CG6873, lncRNA:CR44581, Jhbp10, CG5050, CG18609, lncRNA:CR44041, tRNA:Asp-GTC-1-4, lncRNA:CR44059, CG31797, lncRNA:CR45390, luna, CR43670, lncRNA:CR44778, CG30177, Jheh3, CG2113,
lncRNA:CR44571, SclA, CG30487, Whamy, FBgn0026370, tRNA:Ile-AAT-1-1, Mst33A, TwdlU, CG7886, twin, lncRNA:CR45940, CG14989, Ntl, lncRNA:CR45633, lncRNA:CR44230, Grx1t, CG4438, lncRNA:CR44559, lncRNA:CR44033, CG33143, CG42583, unc-104, tRNA:Arg-ACG-1-9, CG15140, asRNA:CR43979,
CG15399, lncRNA:CR43847, hmw, CG42688, CG10063, lncRNA:CR44371, robo3, CG15878, lncRNA:CR45173, CG8564, hpRNA:CR46343, Tis11, lncRNA:CR44900, CG9313, CG42393, swif, Pkd2, CG11635, fru, CG11593, eIF4E4, mir-998, CG31068, lncRNA:CR46268, Arr1,
CG5539, tbrd-2, lncRNA:CR44777, nemy, hpRNA:1, p23, lncRNA:CR45599, CR46150, sm, Nepl9, lncRNA:CR45427, CG43445, CG43209, CG15876, Sh3beta, CG15734, AMPKalpha, CG33269, lncRNA:CR45298, CG16837, CG12126, CG17672, CG17328, glob2, rha,
lncRNA:CR44803, lncRNA:CR45980, CG42526, lncRNA:CR43718, CG14456, lncRNA:CR43905, Pi3K68D, lncRNA:CR44844, lncRNA:CR46120, CG33627, ndl, CG5065, Ir52c, CG14708, CG16739, CG5114, lncRNA:CR45594, lncRNA:CR44685, lncRNA:CR44931, tRNA:Gly-GCC-1-11, CG31909, CG16758, CG32971, lncRNA:CR9284, CG31088,
Prosbeta4R2, Gad1, CG3517, CG13557, CG30428, CG5614, lncRNA:CR44573, CG12521, lncRNA:CR46040, lncRNA:CR45228, CG42685, Lsp2, CG43755, aly, nis, CG9920, Art6, CG6569, lncRNA:CR43486, CG3347, CG17562, fest, lncRNA:CR45976, lncRNA:CR43620, lncRNA:CR45196,
MED21, Su(Ste):CR42422, pre-mod(mdg4)-AA, CG34170, lncRNA:CR43649, CR42545, CG43139, Ppi1, snu, Prosalpha4T2, KP78b, lncRNA:CR44671, lncRNA:CR44204, CG34355, CG12470, CG42795, CG30192, Cyt-c-d, lncRNA:CR45724, asRNA:CR45167, lncRNA:CR44668, lncRNA:CR45878, Art2, CG42322, CG7768,
CG44403, CG31804, Smvt, Prip, lncRNA:CR44420, CG15429, CG17349, lncRNA:CR43914, CG33278, Cnx99A, Ktl, lncRNA:CR45581, CG13998, lncRNA:CR44208, CG14297, CG17287, CG14374, CG17376, Pi3K92E, tRNA:Arg-ACG-1-10, Capa, CG34168, alpha4GT2, CG10841, rec,
lncRNA:CR44820, CG4983, CG4238, CG6675, CG45545, vis, CG14322, asRNA:CR43464, CG15605, CG43318, CG30393, MCTS1, hpRNA:CR32205, sens-2, CG43069, CG34107, Arl6IP1, CG33340, CG32298, Gsc, CG17048, asRNA:CR44083, CG13539, CG18518, lncRNA:CR44256,
loopin-1, Klp31E, UQCR-14L, CG10958, Erk7, CG33259, lncRNA:CR43766, lncRNA:CR46010, CG3557, lncRNA:iab8, CG15418, Cep290, ACXE, lncRNA:CR45634, CG9877, CG5913, wdn, Crk, Mo25, CG9582, CG3213, CR43158, lncRNA:CR46124, Dhc98D, lncRNA:CR44745,
Pka-R1, jtb, Wnt6, CG14455, lncRNA:CR44277, Dnaaf3, lncRNA:CR44343, Pde6, Skadu, Eglp1, CG6220, CG42523, CG15136, ssp6, CG43610, lncRNA:CR43399, lncRNA:CR45383, CG17267, lncRNA:CR46198, CG32259, CG8219, FBgn0038797, ND-B14.5AL, asRNA:CR46091, heph,
asRNA:CR45271, CG18649, lncRNA:CR44497, Sgs3, SclB, Or33b, lncRNA:CR45120, Pep, lncRNA:CR45178, lncRNA:CR44551, asRNA:CR45686, CG31787, CG13476, CG10177, CG10874, CG1607, SdhBL, psq, CG4390, lncRNA:CR44804, CG31861, CG2061, Tssk, exu, asRNA:CR45160,
lncRNA:CR44582, CG15803, lncRNA:CR44552, unc, FBgn0267727, CG8746, CG32407, CG34430, lncRNA:CR44432, msi, CG12860, lncRNA:CR46132, CG4480, CG9308, CG1958, ppl, D1, Gr22b, CR33318, CG15461, lncRNA:CR44369, lncRNA:CR45098, IntS10, CG42383, kn,
IM18, Sema1a, lncRNA:CR43437, Ppm1, lncRNA:CR45055, Gld2, CG11373, Hr51, CG7166, CG43797, CG34029, CG33500, Prm, dyl, lncRNA:CR43304, CG15395, CG14355, GstE2, CG32444, CG15186, lncRNA:CR43878, CG3330, lncRNA:CR45762, Fie, PolI,
pb, Sidpn, syd, promL, h-cup, pre-mod(mdg4)-O, asRNA:CR43735, CG31008, CG15109, lncRNA:CR44191, lncRNA:CR46226, lncRNA:CR44609, upSET, CG4218, Fkbp59, Eaf, GABA-B-R3, Idgf3, lncRNA:CR44075, bru1, slam, CG43897, Sc2, Dus1, Nhe2,
Ssl, lncRNA:CR46019, wrd, CG3687, lncRNA:CR44421, CG32365, CG30461, tRNA:Leu-CAG-1-6, CG32450, CG42587, bap, CG5386, Pax, CG14642, Mst98Cb, Or23a, CG12105, CAP, CG34286, Polr2E, amon, Tpr2, lncRNA:CR44166, lncRNA:CR44983, lncRNA:CR44827,
CG30460, CG43800, stc, Msp300, CycA, CG11106, lncRNA:CR45322, CG32445, lncRNA:CR44217, toc, Rrp1, CG33272, Alg11, lncRNA:CR44684, CG12376, lncRNA:CR45261
